Organism: Homo sapiens
Source: Probes & Drugs

Targets (8):
- APP (amyloid beta precursor protein): cellular pActivity 8.46
- BACE1 (beta-secretase 1): inhibitor; biochemical pActivity 7.96
- BACE2 (beta-secretase 2): inhibitor; biochemical pActivity 7.52
- CTSE (cathepsin E): biochemical pActivity 4.18
- CYP2D6 (cytochrome P450 family 2 subfamily D member 6 (gene/pseudogene)): biochemical pActivity 4.87
- CYP3A4 (cytochrome P450 family 3 subfamily A member 4): biochemical pActivity 4.96
- IDH1 (isocitrate dehydrogenase (NADP(+)) 1): biochemical pActivity 8.52
- KCNH2 (potassium voltage-gated channel subfamily H member 2): biochemical pActivity 5.5

Compound: Umibecestat
